microRNA set: RNA polymerase I transcription regulator complex (GO:0000120)
Species: Homo sapiens
Database: miEAA, GO Annotations indirect mature

microRNAs (32):
- hsa-miR-1225-5p
- hsa-miR-1295a
- hsa-miR-1306-3p
- hsa-miR-140-3p
- hsa-miR-149-5p
- hsa-miR-155-5p
- hsa-miR-1827
- hsa-miR-186-5p
- hsa-miR-3617-5p
- hsa-miR-3929
- hsa-miR-4478
- hsa-miR-4649-3p
- hsa-miR-4722-5p
- hsa-miR-4747-3p
- hsa-miR-4768-3p
- hsa-miR-4794
- hsa-miR-485-5p
- hsa-miR-5690
- hsa-miR-5704
- hsa-miR-641
- hsa-miR-664a-5p
- hsa-miR-665
- hsa-miR-6746-5p
- hsa-miR-6771-3p
- hsa-miR-6771-5p
- hsa-miR-6808-5p
- hsa-miR-6884-5p
- hsa-miR-6893-5p
- hsa-miR-7160-5p
- hsa-miR-8485
- hsa-miR-92a-3p
- hsa-miR-940
